# tonsil

Organism: Homo sapiens
Source: Harmonizome dataset HPA Tissue Protein Expression Profiles
Set type: tissue
Association: protein-tissue associations by differential expression of protein across tissues
Measurement: protein expression by immunohistochemistry

The human palatine tonsils and the nasopharyngeal tonsil are lymphoepithelial tissues located in strategic areas of the oropharynx and nasopharynx, although most commonly, the term tonsils refers to the palatine tonsils that can be seen in the back of the throat. (BRENDA Tissue and Enzyme Source Ontology, BTO_0001387)

High expression (614):
CYBC1, DDX20, HERPUD2, IL1RAPL2, SPINK6, MAGEF1, CCM2, CDKL3, DOK5, CX3CR1, LINC02877, ADAMTSL2, PAN3, FRMD3, HELLS, TEX22, DDX3Y, HOXB6, DBNL, CCS, TNFRSF4, FDCSP, BIRC3, ZNF277, LRRN4CL,
ACTR2, SYVN1, PIP5K1A, OSBPL2, NFKB2, CD40, APBB3, LRRC20, NYAP1, COL25A1, DCK, PPP2R1B, DDX3X, CD226, BLNK, ASAP3, ENPP2, IQSEC2, PHACTR2, AOC2, DOK6, VPS50, ELF1, RASAL3, CD69,
OLFML2B, GRAP2, OSTF1, ARHGEF1, RUNX3, SEC24B, CXorf38, SCIMP, ZNF235, PKM, MPHOSPH6, SULT1C3, DLGAP5, SP3, NOVA1, ATF7IP2, HLA-E, TBX3, ELK3, CD82, VBP1, B2M, HERC2, METTL3, TMEM115,
INCENP, SIPA1, OSBPL8, PRKD2, SOCS4, SLC8B1, TMEM42, TMEM52, SLC75A1, SIGLEC10, GRK2, CIITA, C8orf76, ZHX1-C8orf76, MYO9B, NFATC2, IKZF3, TMEM45A, HYDIN, KPLCE, CD7, WAS, CFAP418, CDC45, PTPN1,
RELB, FLOT1, UBE2T, EDAR, TWF2, HSPH1, PRKRA, MGAT4B, EIF3M, SMARCC1, FGR, POU2F2, DDX6, NDFIP2, RBP5, TMEM247, PIK3AP1, MCF2L, PABPC1, STAT5B, STK10, HVCN1, LMBR1L, PLEKHA7, CCNA2,
C2orf81, IPO5, CASC3, SNAP23, CDH7, CD19, NAV3, CRLF3, LRRC7, FHOD1, NFATC1, PEX6, CD3G, STX5, RTL9, PAX5, CNR2, CBL, PI4K2B, IL17RA, SPMIP9, TEKTIP1, STMN1, ACTB, VPS26A,
ORC2, PFDN4, LYN, ZNF622, ENTPD1, CAD, ARHGAP45, RCSD1, HIPK1, IGSF6, IL15, AAR2, SYNGR2, SIT1, LOC102723452, TMED8, ZBTB6, C10orf55, ACTR3B, H1-5, CDADC1, GOLGA2, GGA1, TYMP, SLC1A7,
STX17, TMEM260, STX4, GMIP, ZNF586, STAT6, CHURC1-FNTB, KYNU, ZFY, GRB2, DRD2, MIS12, SELENOK, PLS3, IL1RAP, MBD4, TOX, CDC42SE2, DEF6, IRF8, LHX9, MS4A1, MSH6, NAGK, SHH,
ZNF23, CCDC88A, DNASE1L2, LUZP2, APOE, CD300C, MS4A4E, SPOCK2, OTUB2, TLX2, MAFF, ZC3H13, ACTR3, TMEM186, MPG, CEBPZ, INO80C, ATP8B3, PGP, SHOC2, MCM10, HLA-DPA1, PLCXD1, HERC6, RGS10,
HEATR3, PHF1, COLGALT1, DUT, PABIR2, ZNF365, IL4I1, RP2, ALDH16A1, TXNDC5, TTLL4, CARD11, CCNB2, SLC2A14, TNFRSF18, RAD54B, EFHD2, C2orf68, SEC23IP, LAG3, TOX2, TK1, GGA2, ROCK1, CARD9,
SIX2, GRIN1, PPP1R15A, KDM6A, JAKMIP1, DEFB131A, KRT16, SLC66A2, NCAPD2, TAS2R39, TLN1, MAP3K10, PLEKHA2, PAQR5, CACYBP, TIGD2, TLR7, RIPK4, G3BP1, BNC2, RNF113A, FGD3, CYRIB, NMT1, SLC2A12,
NALF2, ASNS, HLA-DRA, EIF4EBP2, GABPA, KIF11, SYK, HIC1, RNF212B, CD22, GATAD2B, DHODH, LOC100509457, ABHD3, ZCCHC13, FAM76A, PABPC3, DDB2, AGPAT2, EIF1B, EIF1, CD207, CD48, CER1, PDCD1,
TRAFD1, ICAM1, IL2RA, UBFD1, NRG1, MYO18A, C9orf163, PARP2, NAMPT, SETD7, CCL21, SP140, NASP, ZFP62, TRIM16L, VWA2, SLC41A2, FAM151A, MRPL54, BAK1, REM1, USO1, EHBP1L1, LOC100506403, MKI67,
TYMS, OXA1L, LPXN, CDV3, C1QL2, METTL25, NUDC, FCER2, EDC4, SP110, MZB1, TNFSF11, TRAT1, LY6G5B, SKAP1, CAMKK2, ARHGAP24, TUBA1B, DIDO1, CD79B, RBM39, TTC21A, FCAR, MGME1, GTPBP8,
TACC3, PCDHB5, RIGI, ARPC3, TLN2, RPS29, THEMIS, ZBP1, EXOC3, DAPL1, FBXL14, LOC100996809, CDC25B, ADA, THNSL2, LCP2, PPP3CA, AMPD2, ESS2, UBE2M, S100A16, FOXN3, HMGXB3, CIMAP1D, P2RY8,
ADAMTS1, TMEM14EP, CD6, ZAP70, AGK, SLC25A39, CDK1, SH3BGRL, WIPF1, HENMT1, MEPE, IFNAR1, CDH23, CR1, RELA, ANKDD1B, ITGAL, MALT1, CD83, BTN3A2, LAT, EDA2R, ZNF589, FOXO1, TSLIG1,
CACNB4, DNAJC4, SNX31, CD5, RTN4R, MANEA, SP1, SLC4A1AP, BCL2L13, IKZF1, DOK2, ANKRD44, HSDL2-AS1, PPP1R18, OSBPL10, NOP53, COA7, TEC, CCDC87, AURKA, RMI1, FAR1, ETS1, CHODL, ACADL,
TARS3, BTK, CD37, LAMTOR2, CLNK, TNFRSF13C, USP15, HLA-DQA2, LRCH4, NUP205, STK17B, PHKA2, MAB21L3, PTPRC, NCF1, CXCR2, FYB1, CD79A, SMPD2, RPS13, CD74, HSPA8, RBM3, DISP2, CILP2,
ERRFI1, EIF3C, PIK3C2A, ZNF444, NLN, CCDC62, SZRD1, DENND1C, DEFB107A, NMT2, FBXL13, STX7, LCK, BNIP2, IRAK3, LAT2, EED, DOCK2, IRF5, UBE2L6, UBE2R2, SPC25, ORC6, DGKA, LHX6,
SUSD1, ITCH, PARVA, RFTN1, UBAP2, IGBP1, C8orf44, FMNL1, SLC33A2, CNN2, CCNB1, MASTL, SLC22A4, TRAF1, STK4, RHOG, ABRAXAS2, PACS1, VCF1, MCM2, FGF18, IFITM1, HLA-DOB, CBLL1, ARRDC2,
ICAM3, CR1L, LGALS9B, MEF2C, FNBP1, RPL26, SCHIP1, ITIH5, IFNGR2, CORO6, GPRC5A, NRG4, TSC22D4, TGIF1, BUB1B, DENR, NDST2, TTN, EIF3CL, DDIAS, CHAF1B, UBR5, GIMAP4, HCAR3, HCAR2,
NCK1, BMP8A, TBXAS1, PITHD1, ADGRF4, CEP164, APBB1IP, MCM5, SND1, TMEM11, GRIK2, DEDD2, PPP1R12C, SALL3, SH3KBP1, GJD3, IP6K2, MIF-AS1, DDX47, ALDH9A1, DDO, GFRA2, MIR3064, BTLA, MCM7,
CBR3, ZNF484, CORO1A, GALNT10, NXPH1, GZMH, SAPCD2, HBS1L, RPL26L1, PA2G4, SKAP2, RACK1, CDC20, LOC101060835, AARSD1, PIK3IP1, CDK2, PRMT9, SLITRK4, OPTN, TTPAL, ZNF678, FCRLA, CSRP2, CSRP1,
MTHFD2, EIF3E, CYBA, MCM6, ATP2A3, IRX6, KNL1, GLCCI1, PINK1, LLGL2, SQSTM1, FEN1, IRAG2, HMOX1, LCP1, GM2A, TRIML2, DMTN, EVL, HLA-DOA, CCR6, GGH, OR2A4, OR2A42, OR2A1,
OR2A25, MS4A2, TOP2A, RIC8B, ACAP1, SPRED2, ARHGAP30, GAPT, SIRT3, STRADA, KPNA2, SPON2, MIOS, DGKZ

Low expression (1053):
PHLDA3, CYP1B1, ATF4, SIPA1L2, UBXN10, CPNE8, ZNF226, PZP, LSMEM1, ADAMTS18, PHF7, OXER1, ABCG4, RSPRY1, RAB14, CXCL14, BPNT1, PLEKHG5, CLRN1, LRRC56, TFE3, RIMOC1, RBMS2, ALK, PPP1R11,
KIAA0408, RANBP17, DNAI7, ERVFRD-1, MLLT1, IKBIP, NDUFAF6, MPDZ, WNT16, SPIN2A, SPIN1, IRF2BP1, FAM221A, RP9, TMC5, ALPK1, WDR31, TCF21, EPHA6, PPP1R37, URGCP, CPNE3, STYXL1, ITPA, GLT6D1,
GPR156, ERMARD, ADCY2, MMP26, SPG21, OR4C3, GPBP1L1, RAP1A, HYCC2, VPS36, GGT7, CCDC136, RTRAF, ETF1, DPH5, CKAP5, NRSN2, QTGAL, FAM89B, AP3B1, HSPBP1, C11orf52, FAHD2B, DCAF13, MLX,
SORL1, PICK1, KIAA0586, BMERB1, INPP4B, HSPB2, ADCK5, CHMP4B, IQCB1, LINC01555, SH2D5, PAGR1, FIS1, BCDIN3D, HNRNPC, LSM11, PMM1, DYNC2H1, PDP1, SUPT7L, UBA3, MCPH1, ATXN7L1, KRTAP21-3, MLLT11,
AGPAT5, CHST7, KCTD4, SLC9B1, DPEP2, FSD2, C12orf43, LRRC8A, LRRIQ1, ZNF391, PPIG, DUSP10, CEP15, LRATD2, H1-8, POLR1D, RIMBP2, FAM20B, PLXNB2, PCYOX1L, HSD17B7, ZNF620, TDO2, CIC, UBR1,
MSRB1, SCARA3, GCAT, FBXW8, SERINC5, PTPN18, APCDD1, FNDC9, BCR, MT-CO1, CCNC, PLCH1, LAMA1, GRIN2D, TRIM64C, TRIM64B, ZNF417, SCN2B, SCNN1D, GALNT18, SFPQ, TACC2, CUL1, ZBTB11, BMPR1B,
EXOC3L2, DIP2C, RIIAD1, GREB1, GABBR1, GLMN, SLC39A4, ARHGAP1, C18orf54, CUTA, OOSP1, AKT3, FFAR4, PRELID2, ZNF45, NTRK1, POLR2H, WDR7, EIF2B1, IRF2, RNF148, NUDT22, ITFG2, ZNF132, TMUB1,
PRODH, CFAP46, PLXNB1, LRRC8C, APBA2, MOGAT1, EMC1, MED21, TOR1AIP1, ZNF200, UGT1A6, MRPL14, IL22RA2, RHBDL1, COA1, BAALC, MATN2, PLXND1, CACNA2D4, CEP295, ACER1, PCIF1, ADAP1, FAHD1, DENND1B,
RPS6KL1, ACTR1A, PKN2, LRFN3, AGPS, PPIP5K2, LZTS3, EFNA4, CCDC59, TMEM151A, HNRNPR, SMCO4, SIPA1L3, UBE3D, SH2D3A, TK2, TGDS, ALG12, CEACAM4, FBXW5, ARHGAP15, PCDHB1, ELOVL3, ZAR1L, MAN2C1,
CNKSR1, HTR7, FAM229A, CUTC, NAA16, CTNNA1, FXN, MTF1, RBMX2, FLJ40288, NEK3, ALDH6A1, DDIT4L, TIMM17B, CYBRD1, TC2N, DMAC2L, ALDH3B1, NUP88, TCP10L2, CPA5, FAP, NDRG2, PTF1A, CFAP70,
KCNK16, FRMD7, TUBE1, BRD3, DCST1, NRDE2, DGKQ, ATP13A5, SLC35B3, FXYD6, MIR1-1HG, TWSG1, WDR45, BRAT1, SMYD2, PRSS55, NECTIN3, NTRK3, SLFN14, CCDC191, ACAA1, NXT2, KRTAP23-1, HGSNAT, TFIP11,
YLPM1, KIAA0232, SLC33A1, SUSD6, FAM229B, ARLN, B3GALNT2, ARRDC4, EMID1, PXMP4, NEDD4, ZNF76, AASS, STX12, CA7, FEZ2, HAUS3, MAPK15, ABR, TNPO2, SAMD4B, TTC7A, PCCB, CST9, CCDC7,
SORBS1, DLEU7, TRAPPC14, ETFBKMT, CDK2AP1, OCSTAMP, CALN1, COQ7, PKIB, WNK4, MLST8, TMEM245, IMPA1, ABCG1, TLCD1, SLC25A24, ADCY6, CORO1C, PCNX4, LCN12, ALG9, C11ORF48, ERBB3, LOC102724038, LMNTD1,
MRPL27, GPC4, NHSL2, NMB, CGRRF1, EXOSC9, TSLIG3A, FXYD1, FKBP14, LOC101930059, BNIPL, RNF111, C8orf58, CIAO2A, MEAK7, WDR48, NUBPL, GLYATL3, RBFA, ZNF532, PITPNC1, HELQ, FMO2, XPOT, AXIN2,
KCNJ5, FARP2, CLSTN3, FUNDC1, LRRC75A, GDAP1, SH2D4A, POLG2, UFSP2, MCRIP1, CIDEC, CWH43, SPHKAP, OPN3, SRSF4, EMSY, PPIAL4D, PPIAL4G, POU6F2, RANBP6, CRISPLD2, GAN, CDC42EP2, NUDT7, NT5M,
BCL2L15, FN3K, HPS1, IFT56, EEIG2, ATP8B2, CBX4, SUPT6H, LFNG, C12orf76, ANXA4, SHISA5, CCDC141, FLJ32790, PLET1, ZC3H10, TMEM17, DIMT1, ATP11B, NOSTRIN, TIMM50, GRAMD2A, LPGAT1, EID2, SLIT2,
ACTR5, TOR4A, PTPN14, EFR3A, DCUN1D4, SMU1, HGS, ZDHHC18, SNAI3, GNAI1, ASS1, MYRF, KCNH6, PGPEP1L, ACOT6, NDRG1, PARPBP, SAMD10, FAHD2A, ZBTB41, HUNK, SMO, EPHX3, TMED10, LXN,
TRIM52, CWF19L2, GINS4, PTP4A2, PRIMPOL, ALPL, SPZ1, TMEM38A, LCORL, COQ6, MLXIP, MOK, SAYSD1, TCHH, CACNA1G, MYF5, NBEA, ATE1, HEPACAM2, GAD2, VPS13C, KATNB1, ENOPH1, CMPK2, TRIOBP,
NUDT16, PDZD8, LOC102723848, LIN37, EXTL3, NUMB, HNRNPUL2, ANKRD34C, BAIAP3, LAMB4, SYT2, RAPGEF5, NFKBIL1, NCKAP5L, TRIM71, VPS11, BLTP2, SNU13, NBAS, C11orf68, COQ5, ABCA1, TCHP, TTC8, GCNT1,
MFSD11, FUCA2, MSANTD2, GTF2IRD1, C22orf15, ZNRF3, TPH2, PDZRN3, CEP44, DPF2, SYMPK, ATXN1, ESD, TGFA, FOXS1, STRIP1, NPSR1, UFC1, MND1, LIN54, TRPV1, SHPK, MTCL2, PCYOX1, CNOT9,
HARBI1, SLC8A3, SIGLEC9, CYP4Z1, EIF2AK3, TSPAN9, ENOSF1, PMCH, NELL2, SUMO3, ZFHX2, NOG, TDRD10, HECTD1, THEMIS2, PLA2G10, TENM3, CTNNA3, RARB, USP7, GSTCD, SERPINF1, SCFD2, ACTR6, PPARD,
SRP19, HASPIN, COG8, APAF1, SOBP, PHF21A, C1orf220, CBX8, NUDT14, FNIP2, KCNN3, MARCHF1, GCK, RPS6KA5, STOX1, TEDC1, SPRING1, APOOL, SUOX, CIP2A, KDM7A, SSX7, SSX5, SSX3, SSX1,
POLR1F, KCNA5, ST3GAL6, CCDC110, PIP5K1B, RASEF, DLGAP1, MEIOC, PCYT1A, TNK1, GNAT2, YIF1B, LRRC25, POGZ, RAB28, IL5RA, FAM91A1, PPM1H, DNAH10, NSMF, FEZ1, PAPOLB, COQ3, OFD1, OR5A2,
MAPKAPK2, INTU, TXNDC8, ADAMTS9, ZNF613, UTP4, SLC6A15, NAV1, JAG1, TIMM10B, NPY4R, FAM20A, CEP63, ADIG, SH3BP4, CASP2, APBA1, ADD2, HIPK2, AP4S1, MRS2, TFB2M, CYP2R1, VAMP5, DUSP6,
SUSD3, PRDX3, CRACDL, ADCY3, HPDL, TBP, ATP5PB, GPR19, LRRIQ3, ENTHD1, AJM1, DHDDS, OR4K1, RYR3, P2RX7, TTLL13, SIRT4, AGGF1, SAT2, DNAJC5, STK32C, GOLM1, CLN5, FOXA3, PHIP,
ABL2, DUSP23, CCN1, MAP3K7CL, KRI1, WASF3, TNFSF15, RPTOR, NT5DC4, RNASEK, NTN1, KRT73, GRINA, NCSTN, ADH5, ZNF541, PHLDB1, GLT8D2, RBP7, PCDHB10, ZNF471, GPATCH4, LRMDA, GPAM, IQCK,
BORCS8, GASK1A, MIEF2, PLCL1, KAZALD1, PALB2, PREB, SLC23A3, RXFP3, KIAA1614, GIMAP5, TMEM263, FKBP9, ZNF655, LCOR, RO60, DGAT2, ACSL3, ANKRD30B, MYEOV, GSG1L, CD99L2, BNIP3, LATS2, MID1IP1,
ABCD3, RAB17, ODF2L, RASSF8, GLCE, LGSN, LRRC4B, NLRP10, MYH15, TMEM255B, LILRB5, TRAPPC6B, ACSM4, SLC10A4, CCDC170, ODAD1, SASS6, WDR59, PODN, MRC2, KLHL11, PUM3, SMLR1, CENPL, TAF4B,
RAD51AP2, THAP12, NOL4L, SEMA3E, DDAH1, FUOM, NOX4, ID4, SLC27A4, RHOH, COL18A1, SMG8, ARMCX1, RIN2, SLC35D2, TMEM61, TMTC2, SHC3, LMNB2, RAB34, EEF1AKMT2, ALKBH2, NME8, SAV1, MFSD2A,
ACTN2, GALNT6, ZMPSTE24, CYGB, PSMD7, NKX3-1, SENP6, TRIML1, ACOT12, MPC2, TNXB, DST, IP6K1, PBDC1, STARD13, CCDC40, ZNF780A, ZNF780B, FERMT1, DPY19L4, THRA, MEIS3, PKD1L1, SPIC, R3HDM2,
HTRA3, KLC2, CNOT12, AK1, RTL10, EXOSC7, NECTIN1, ZBTB24, SS18, GAS1, MAPK8IP2, GPRC5B, SFXN5, CTXN1, ABHD4, HDGFL3, AKTIP, EYA4, PCDHB15, ERLIN2, U2SURP, ACO1, SWSAP1, AMBRA1, FAM149A,
REV3L, VEGFD, TUFT1, IFNGR1, ARPC5L, ARPC5, CKAP2L, AMZ1, PPCS, EXOC4, MAP9, ZNF783, SAMD12, CA14, DCUN1D1, MYO3B, MUTYH, PDRG1, PYROXD1, ZNF7, ALDH1L1, MYLK3, PGM1, ATP1B1, RAB11A,
ZNF584, POM121L12, RNF8, HIVEP1, CXXC5, GBGT1, SLURP1, MOCOS, OAS1, XIAP, LINC02875, CXCR1, AGRP, SPDYE4, CELF3, ITM2B, SMIM7, TSPAN4, USP4, POLR2D, MPV17L, SRSF9, P3H1, PDC, WDR19,
GNRH1, SLC15A1, CMC4, CDS1, SIGLEC7, TNFSF14, GPN1, ACSS2, TMEM168, HPSE, BCO2, ZNF426, DDX18, PTPN21, OSTM1, ADGRA3, MAMDC4, PSMA3, NONO, KAZN, SSH2, PPP1R3B, BCAR1, RSPO1, CRX,
OLR1, ALDH1L2, ABCC3, GPC6, PPM1K, ACVR2B, ADGRG4, HSPA1A, KLHL8, SNX12, GFI1, KRTAP24-1, SLC24A3, PTGR1, CPAMD8, NAB2, NKAIN4, PRKAB2, RABL2B, KIF21A, CEACAM16, SLC22A17, ATP13A3, USP6, HTRA2,
RORB, ZP2, KLHL38, PLEKHA5, AXIN1, NUP155, NEK7, SLC38A12, RNF175, FAM185A, GJB5, MEGF10, ACSF3, RFTN2, SYCE3, PCDH1, PTER, CPN2, USP33, CCDC93, VN1R4, SMPD4, ZC3H3, VAV3, NMU,
TNFRSF11B, PTGES2, SLC35B4, SCGB1D2, PRDM14, PPTC7, ZW10, MOGAT3, SCD, ANKRD52, IFT81, DSG2, ZDBF2, IGF2BP2, TRABD2A, TRABD2B, CUL5, RHPN1, IQCC, HOXA10, C21orf58, CCDC144NL, FUZ, CPSF7, ZNF250,
IFT80, PPDPF, ZFP57, CTNNB1, LDLRAD2, LOC100507855, FBRS, TEKT2, CCDC70, ZSCAN9, FADS2, SSX2IP, RABL2A, SSR4, PCCA, MTX3, TSPAN14, ZFHX4, ZNF827, GOSR1, NDUFV1, OR10C1, KIAA1755, LRRC55, ETAA1,
PLD6, MAGEE1, C1orf141, POMT2, NOX5, RAB22A, TTLL11, RDH14, UCN, USP21, SLC37A4, PRSS40A, TCF25, DCDC2C, SHTN1, MST1, ZBTB9, MTFR1L, CGN, EMC2, GCH1, ARL17B, ARL17A, USP34, ILDR1,
PPIL4, CBX7, PUF60, TM6SF1, TXNRD1, DRC9, ZNF217, ZNF462, TAF12, ARFIP2, ZNF516, TOM1L2, SPATS2L, TASOR, ABCB6, CLDND1, GALC, EPB41L4B, PIGX, PLP2, REXO2, ZNF565, ITGB3BP, LDLRAD3, PCDHB8,
LSM5, TM9SF2, TUBGCP4, EPHB4, PLPP2, ACSM6, CHST10, TRPC4AP, ELMO3, CATSPERG, AZIN1, SLC25A17, WDFY1, CRTC3, PPP6R1, RAPH1, ABCB5, PRR23E, MCRS1, EIF4EBP3, ZNF891, ZFP14, ASPDH, MSL2, SLC14A2,
TSHR, GHDC, CES4A, PCDH11X, ARHGAP44, ZMYM4, SLITRK2, EFHC1, IFI44, CBLC, SETD5, PRDX4, GNB1, GNB3, GNB2, KCNJ8, SNRPD2, SLC60A2, SERINC2, PNMA2, FCRL5, BSCL2, XKR9, SNRPD3, CRABP1,
KLC1, ITGB1, RASD1
